Signature: Breast_Larsson07_14genes
Species: Homo sapiens
Database: GeneSigDB
Description: Supplementary table 4. Translationally regulated growth factors.
Tissue: Breast
Study organism: Human
Platform: affy_U133Plus2
Source paper: PMID 17638893, SuppTable41

Genes (14):
AC024270.1, AREG, ARTN, BMP2, CLCF1, GDF15, GFER, HDGF, IGFBP4, IGFL1, NTF4, PGF, PPBP, RAB4B
